Organism: Homo sapiens
Source: DSigDB
Evidence: text mining of abstracts

Genes named with it (5):
- BBS9 (Bardet-Biedl syndrome 9): PMID 19878214, 24250602, 21755812, 24464520, 22029224, 21886901
- GALP (galanin like peptide): PMID 23878212, 24511480, 23635091, 23610955, 21356091, 22188412
- DHX8 (DEAH-box helicase 8): PMID 21521369, 21521369, 22149770, 24016859, 19900440, 25020133
- CDT1 (chromatin licensing and DNA replication factor 1): PMID 23564211, 23564211, 22188412, 20014242, 20014242
- IL13 (interleukin 13): PMID 24992750, 20375960, 24992553, 23867423, 21791158, 24881629

Compound: cetirizine
